Organism: Homo sapiens
Source: Harmonizome

microglial cell proliferation: CLU
  The expansion of a microglial cell population by cell division. (Gene Ontology, GO_0061518)
sodium-dependent organic anion transport: SLC10A6
  The directed, sodium-dependent, movement of organic anions into, out of or within a cell, or between cells, by means of some agent such as a transporter or pore. (Gene Ontology, GO_0043251)
brain renin-angiotensin system: AGTR2, RPS6KA2
  The process in which an angiotensin-mediated signaling system present in the brain regulates the force with which blood passes through the circulatory system. (Gene Ontology, GO_0002035)
skeletal muscle fiber differentiation: KLHL40, SIX4
  The process in which a relatively unspecialized cell acquires specialized features of a skeletal muscle fiber cell. Skeletal muscle fiber differentiation starts with myoblast fusion and the appearance of specific cell markers (this is the cell development step). Then individual skeletal muscle fibers fuse to form bigger myotubes and start to contract. (Gene Ontology, GO_0098528)
neural plate morphogenesis: EPB41L5, FGF8, NOG, TBXT
  The process in which the anatomical structures of the neural plate are generated and organized. The neural plate is a specialized region of columnar epithelial cells in the dorsal ectoderm that will give rise to nervous system tissue. (Gene Ontology, GO_0001839)
regulation of ral protein signal transduction: RALGPS1
  Any process that modulates the frequency, rate or extent of Ral protein signal transduction. (Gene Ontology, GO_0032485)
germ cell proliferation: DMRT1, EIF2S2
  The multiplication or reproduction of germ cells, reproductive cells in multicellular organisms, resulting in the expansion of a cell population. (Gene Ontology, GO_0036093)
propionate biosynthetic process: ACSS1, ACSS2
  The chemical reactions and pathways resulting in the formation of propionate, the anion derived from propionic acid. (Gene Ontology, GO_0019542)
interleukin-4-mediated signaling pathway: IL2RG, IL4R, JAK3, STAT6
  A series of molecular signals initiated by the binding of interleukin-4 to a receptor on the surface of a cell, and ending with regulation of a downstream cellular process, e.g. transcription. (Gene Ontology, GO_0035771)
regulation of complement activation, classical pathway: C4BPA, C4BPB, CR1
  Any process that modulates the frequency, rate or extent of the classical pathway of complement activation. (Gene Ontology, GO_0030450)
positive regulation of myoblast proliferation: IGF1, KCNA5, PAX7, PAXBP1, PITX2, SOX15
  Any process that activates or increases the frequency, rate or extent of myoblast proliferation. (Gene Ontology, GO_2000288)
neural plate anterior/posterior regionalization: CELSR2
  The process that regulates the coordinated growth and differentiation that establishes the non-random anterior-posterior spatial arrangement of the neural plate. (Gene Ontology, GO_0021999)
egg activation: PLCZ1, WBP2NL
  The process in which the egg becomes metabolically active, initiates protein and DNA synthesis and undergoes structural changes to its cortex and/or cytoplasm. (Gene Ontology, GO_0007343)
glomerular parietal epithelial cell differentiation: CD24, PROM1
  The process in which a relatively unspecialized cell acquires specialized features of a glomerular parietal epithelial cell. Glomerular parietal epithelial cells are specialized epithelial cells that form tight junctions as a barrier to protein transport. (Gene Ontology, GO_0072139)
regulation of pyrroline-5-carboxylate reductase activity: PARK7
  Any process that modulates the frequency, rate or extent of pyrroline-5-carboxylate reductase activity. (Gene Ontology, GO_1903167)
tetrahydrofolate biosynthetic process: ATIC, DHFR, DHFR2, GART, GCH1
  The chemical reactions and pathways resulting in the formation of tetrahydrofolate, 5,6,7,8-tetrahydrofolic acid, a folate derivative bearing additional hydrogens on the pterin group. (Gene Ontology, GO_0046654)
regulation of male germ cell proliferation: CIB1, PRDX4, RHBDD1, RSPO1
  Any process that modulates the frequency, rate or extent of male germ cell proliferation. (Gene Ontology, GO_2000254)
regulation of isomerase activity: NOD2, PLSCR1, SETMAR, UHRF1
  Any process that modulates the activity of an isomerase. An isomerase catalyzes the geometric or structural changes within one molecule. Isomerase is the systematic name for any enzyme of EC class 5. (Gene Ontology, GO_0010911)
negative regulation of macrophage activation: BPI, IL31RA, IL4, NR1H3, TFF2, ZC3H12A
  Any process that stops, prevents, or reduces the frequency, rate or extent of macrophage activation. (Gene Ontology, GO_0043031)
dutp catabolic process: DUT
  The chemical reactions and pathways resulting in the breakdown of dUTP, deoxyuridine (5'-)triphosphate. (Gene Ontology, GO_0046081)
otolith morphogenesis: BLOC1S5, LRIG1, LRIG3
  The process in which the anatomical structures of an otolith are generated and organized. (Gene Ontology, GO_0032474)
90s preribosome assembly: RPL38
  The aggregation, arrangement and bonding together of proteins and RNA molecules to form a 90S preribosome. The 90S preribosome represents the complex that forms on the primary rRNA transcript before it splits into the small subunit and large subunit portions. (Gene Ontology, GO_0034463)
cholecystokinin signaling pathway: CCKAR, CCKBR
  The series of molecular signals generated as a consequence of cholecystokinin binding to a receptor on the surface of the cell, and proceeding with the activated receptor transmitting the signal to a heterotrimeric G-protein complex to initiate a change in cell activity. Ends with regulation of a downstream cellular process, e.g. transcription. (Gene Ontology, GO_0038188)
regulation of interleukin-5 secretion: GATA3, IFNA2, PRKCZ, TNFRSF21
  Any process that modulates the frequency, rate or extent of interleukin-5 secretion. (Gene Ontology, GO_2000662)
regulation of endodermal cell differentiation: COL5A1, COL5A2, DKK1, DUSP6, HNF1B, MESP1
  Any process that modulates the frequency, rate or extent of endodermal cell differentiation. (Gene Ontology, GO_1903224)
regulation of dendritic cell apoptotic process: AXL, GAS6, JAK3, LILRB1, LYN, RAPGEF2
  Any process that modulates the frequency, rate or extent of dendritic cell apoptotic process. (Gene Ontology, GO_2000668)
establishment of golgi localization: ARHGAP21, CDC42, COPG1, PDCD10, STK25, YWHAZ
  The directed movement of the Golgi to a specific location. (Gene Ontology, GO_0051683)
regulation of purkinje myocyte action potential: GJA5
  Any process that modulates the frequency, rate or extent of action potential creation, propagation or termination in a Purkinje myocyte. This typically occurs via modulation of the activity or expression of voltage-gated ion channels. (Gene Ontology, GO_0098906)
endocardial cell fate commitment: ACVR1
  The commitment of a cell to an endocardial cell fate and its capacity to differentiate into an endocardial cell. An endocardial cell is a specialized endothelial cell that makes up the endocardium portion of the heart. (Gene Ontology, GO_0060957)
response to methylglyoxal: SIN3A
  Any process that results in a change in state or activity of a cell or an organism (in terms of movement, secretion, enzyme production, gene expression, etc.) as a result of a methylglyoxal stimulus. Methylglyoxal is a 2-oxoaldehyde derived from propanal. (Gene Ontology, GO_0051595)

Collection: GO Biological Process Annotations 2015
